# olfactory gland

Organism: Homo sapiens
Source: Harmonizome dataset TISSUES Text-mining Tissue Protein Expression Evidence Scores
Set type: tissue
Association: protein-tissue associations from automated text-mining of biomedical literature
Measurement: association by text-mining

The secretion of this serous glands traps and dissolves odor-producing particles in the nasal cavity to allow for new smells to be detected. (BRENDA Tissue and Enzyme Source Ontology, BTO_0001697)

Genes (27):
UGT2A1, AVPR1B, HSPA8, SLC16A7, RBP2, CRABP2, CA6, DNAJB1, HSPA4, IARS1, AQP5, B3GAT2, KAT5, AQP3, PLA2G2A, CYP2A6, SLC35A2, NPPC, POR, NPPB, NPPA, PTGS1, AQP4, CA2, NPS,
PTHLH, HSP90AA1
